GO term: GDP-mannose transmembrane transporter activity
Species: Homo sapiens
Database: Gene Ontology annotations
Description: Enables the transfer of a GDP-mannose from one side of a membrane to the other. GDP-mannose is a substance composed of mannose in glycosidic linkage with guanosine diphosphate.
Identifier: GO:0005458
Parent terms: is a purine nucleotide-sugar transmembrane transporter activity
Aspect: molecular function
Evidence codes: IBA biological aspect of ancestor

Genes annotated directly (1):
- SLC35D4 (solute carrier family 35 member D4): enables, IBA
